# Multicystic Dysplastic Kidney

Organism: Rattus norvegicus
Source: Rat Genome Database disease ontology annotations
Evidence codes: ISO sequence orthology

A nongenetic defect due to malformation of the KIDNEY which appears as a bunch of grapes with multiple renal cysts but lacking the normal renal bean shape, and the collection drainage system. This condition can be detected in-utero with ULTRASONOGRAPHY.

Genes annotated directly (23):
- Bmp4 (bone morphogenetic protein 4): susceptibility, ISO PMID:24131739
- Dstyk (dual serine/threonine and tyrosine protein kinase): ISO from ClinVar PMID:27657687
- Ep300 (EP300 lysine acetyltransferase): ISO from ClinVar PMID:25741868
- Dnhd1 (dynein heavy chain domain 1): ISO from ClinVar PMID:25741868
- Tfap2a (transcription factor AP-2 alpha): ISO from ClinVar PMID:21204207
- Gabrg2 (gamma-aminobutyric acid type A receptor subunit gamma 2): ISO from ClinVar PMID:25741868
- Kansl1 (KAT8 regulatory NSL complex subunit 1): ISO from ClinVar PMID:24056718
- Nek8 (NIMA-related kinase 8): ISO from ClinVar PMID:25741868
- Greb1l (GREB1 like retinoic acid receptor coactivator): ISO from ClinVar PMID:25741868
- Med13l (mediator complex subunit 13L): ISO from ClinVar
- Slc6a8 (solute carrier family 6 member 8): ISO from ClinVar PMID:16738945
- Eya1 (EYA transcriptional coactivator and phosphatase 1): ISO from ClinVar PMID:16813606
- Mks1 (MKS transition zone complex subunit 1): ISO from ClinVar PMID:25741868
- Tbx5 (T-box transcription factor 5): ISO from ClinVar PMID:16183809
- Pkd1 (polycystin 1, transient receptor potential channel interacting): ISO from ClinVar PMID:25741868
- Scaf4 (SR-related CTD-associated factor 4): ISO from ClinVar
- Cdon (cell adhesion associated, oncogene regulated): ISO from ClinVar
- Pkd2 (polycystin 2, transient receptor potential cation channel): ISO from ClinVar PMID:25741868
- Pdgfa (platelet derived growth factor subunit A): ISO PMID:9200407
- Setd2 (SET domain containing 2, histone lysine methyltransferase): ISO from ClinVar PMID:25741868
- Robo2 (roundabout guidance receptor 2): ISO from ClinVar PMID:17357069
- Tmem67 (transmembrane protein 67): ISO from ClinVar PMID:20232449
- Gata3 (GATA binding protein 3): ISO from ClinVar PMID:25741868

Further genes annotated to more specific terms (3):
Mmp9, Tbx18, Timp1

Identifier: DOID:9005988
Synonyms: Bilateral Multicystic Dysplastic Kidneys; Multicystic Dysplastic Kidneys; Multicystic Kidney; Multicystic Kidney Dysplasia; Multicystic Kidney Dysplasias; Multicystic Kidneys
Parent terms: is a cystic kidney disease; is a Urogenital Abnormalities
Child terms with annotated genes: congenital anomalies of the kidney and urinary tract 2 (4)
